Organism: Homo sapiens
Source: Alliance of Genome Resources disease annotations
Evidence codes: IAGP association of genotype and phenotype; IEA electronic annotation

Associated genes (1):
- MITF (melanocyte inducing transcription factor): implicated, IAGP | implicated via orthology, IEA based on Mitf (Mmu)

Disease: Waardenburg syndrome type 2A
A Waardenburg syndrome characterized by pigmentary abnormalities of the hair, skin, and eyes, congenital sensorineural hearing loss, and absence of lateral displacement of the inner canthus of each eye that has material basis in heterozygous mutation in the MITF gene on chromosome 3p13.
Identifier: DOID:0110950
Synonyms: Waardenburg syndrome, type IIA; Waardenburg syndrome without dystopia canthorum; WS2A
Parent terms: is a digenic disease; is a Waardenburg Syndrome Type 2
